GO term: pinocytosis
Species: Sus scrofa
Database: Gene Ontology annotations
Description: An endocytosis process that results in the uptake of liquid material by cells from their external environment; literally 'cell drinking'. Liquid is enclosed in vesicles, called pinosomes, formed by invagination of the plasma membrane.
Identifier: GO:0006907
Synonyms: fluid-phase endocytosis
Parent terms: is a endocytosis
Child terms with annotated genes: macropinocytosis (4)
Aspect: biological process
Evidence codes: IBA biological aspect of ancestor; IEA electronic annotation

Genes annotated directly (2):
- A0A287BPC4: involved in, IBA
- SNX5 (sorting nexin 5): involved in, IEA; IBA

Further genes annotated to more specific terms (4):
CARMIL1, MAPKAPK2, MAPKAPK3, SNX33
